microRNA set: mir-203
Species: Homo sapiens
Database: miEAA, miRBase Family precursor

microRNAs (2):
- hsa-mir-203b
- hsa-mir-203a
